microRNA set: Nasopharynx carcinoma
Species: Homo sapiens
Database: miEAA, MNDR precursor

microRNAs (469):
hsa-mir-551a hsa-mir-944 hsa-mir-216a hsa-mir-378b hsa-mir-16-2 hsa-mir-335 hsa-mir-28 hsa-mir-2861 hsa-mir-195 hsa-mir-520e hsa-mir-550a-1 hsa-mir-671 hsa-mir-24-2 hsa-mir-487b hsa-mir-1266 hsa-mir-125b-1 hsa-mir-373 hsa-mir-379 hsa-mir-1245b hsa-mir-10b hsa-mir-1915 hsa-mir-338 hsa-mir-3196 hsa-mir-499a hsa-mir-199b
hsa-mir-675 hsa-mir-9-3 hsa-mir-146a hsa-mir-320e hsa-mir-409 hsa-let-7a-1 hsa-mir-370 hsa-mir-223 hsa-mir-29b-2 hsa-mir-449b hsa-mir-181d hsa-mir-661 hsa-mir-214 hsa-mir-512-1 hsa-mir-129-1 hsa-mir-885 hsa-mir-155 hsa-mir-1233-1 hsa-mir-611 hsa-mir-378g hsa-mir-16-1 hsa-mir-31 hsa-mir-196a-1 hsa-mir-196b hsa-mir-146b
hsa-mir-210 hsa-mir-222 hsa-mir-340 hsa-mir-582 hsa-mir-30b hsa-mir-147b hsa-mir-422a hsa-mir-124-3 hsa-mir-744 hsa-mir-362 hsa-mir-548a-2 hsa-let-7a-3 hsa-mir-516a-2 hsa-mir-7-3 hsa-mir-633 hsa-mir-539 hsa-mir-34a hsa-mir-29b-1 hsa-mir-494 hsa-mir-509-2 hsa-mir-520a hsa-mir-152 hsa-mir-135b hsa-mir-3940 hsa-mir-1180
hsa-mir-345 hsa-mir-571 hsa-mir-302c hsa-mir-584 hsa-mir-511 hsa-mir-1285-1 hsa-mir-641 hsa-mir-605 hsa-mir-125a hsa-mir-216b hsa-mir-187 hsa-mir-199a-1 hsa-mir-1302-1 hsa-mir-1271 hsa-mir-133a-1 hsa-mir-1224 hsa-mir-625 hsa-mir-20a hsa-mir-548b hsa-mir-367 hsa-mir-320d-1 hsa-mir-378d-2 hsa-mir-598 hsa-mir-381 hsa-mir-25
hsa-mir-504 hsa-mir-20b hsa-mir-19b-1 hsa-mir-302a hsa-let-7d hsa-mir-449c hsa-mir-128-2 hsa-mir-376b hsa-mir-98 hsa-mir-130a hsa-mir-320a hsa-mir-19b-2 hsa-mir-27a hsa-let-7e hsa-mir-122 hsa-mir-100 hsa-mir-615 hsa-mir-95 hsa-mir-550b-1 hsa-mir-769 hsa-mir-519d hsa-mir-202 hsa-mir-378i hsa-let-7f-2 hsa-mir-383
hsa-mir-30e hsa-mir-374a hsa-mir-518e hsa-mir-526a-1 hsa-mir-545 hsa-mir-520g hsa-mir-18b hsa-mir-548c hsa-mir-520d hsa-mir-30c-1 hsa-mir-1249 hsa-mir-320c-1 hsa-mir-30a hsa-mir-521-1 hsa-mir-519e hsa-mir-376c hsa-mir-1247 hsa-mir-221 hsa-mir-574 hsa-mir-320d-2 hsa-mir-493 hsa-mir-101-1 hsa-mir-711 hsa-mir-483 hsa-mir-331
hsa-mir-410 hsa-mir-371a hsa-mir-148b hsa-mir-941-4 hsa-mir-520c hsa-mir-204 hsa-mir-515-1 hsa-mir-509-3 hsa-mir-27b hsa-mir-323b hsa-mir-635 hsa-mir-144 hsa-mir-548d-1 hsa-let-7b hsa-mir-34b hsa-mir-378e hsa-mir-124-2 hsa-mir-425 hsa-mir-424 hsa-mir-191 hsa-mir-619 hsa-mir-208a hsa-mir-103a-2 hsa-mir-127 hsa-mir-217
hsa-mir-520f hsa-mir-18a hsa-mir-513a-2 hsa-mir-513a-1 hsa-mir-3179-3 hsa-mir-1179 hsa-mir-372 hsa-mir-1233-2 hsa-mir-181a-1 hsa-mir-550a-2 hsa-mir-451a hsa-mir-196a-2 hsa-mir-521-2 hsa-mir-224 hsa-mir-136 hsa-mir-518f hsa-mir-518a-2 hsa-let-7g hsa-mir-509-1 hsa-mir-3163 hsa-mir-526a-2 hsa-mir-7-1 hsa-mir-1296 hsa-mir-498 hsa-mir-382
hsa-mir-32 hsa-mir-411 hsa-mir-488 hsa-mir-151a hsa-mir-150 hsa-mir-4257 hsa-mir-523 hsa-mir-181a-2 hsa-mir-516b-1 hsa-mir-519c hsa-mir-101-2 hsa-mir-510 hsa-mir-662 hsa-mir-600 hsa-mir-489 hsa-mir-628 hsa-mir-589 hsa-mir-378a hsa-mir-212 hsa-mir-199a-2 hsa-mir-17 hsa-mir-451b hsa-mir-500b hsa-mir-593 hsa-mir-186
hsa-mir-9-1 hsa-mir-138-1 hsa-mir-668 hsa-mir-636 hsa-mir-194-2 hsa-mir-1207 hsa-mir-215 hsa-mir-506 hsa-mir-320b-2 hsa-mir-205 hsa-mir-3148 hsa-mir-15a hsa-let-7f-1 hsa-mir-654 hsa-mir-30d hsa-mir-363 hsa-mir-1236 hsa-mir-23a hsa-mir-3179-2 hsa-mir-516a-1 hsa-mir-183 hsa-mir-342 hsa-mir-378f hsa-let-7a-2 hsa-mir-377
hsa-mir-624 hsa-mir-129-2 hsa-mir-23b hsa-mir-590 hsa-mir-766 hsa-mir-423 hsa-mir-1-2 hsa-mir-300 hsa-mir-149 hsa-mir-421 hsa-mir-485 hsa-mir-181c hsa-mir-640 hsa-mir-374b hsa-mir-514a-3 hsa-mir-92b hsa-mir-627 hsa-mir-501 hsa-mir-192 hsa-mir-193a hsa-mir-718 hsa-mir-188 hsa-mir-642b hsa-mir-519b hsa-mir-1-1
hsa-mir-153-2 hsa-mir-99a hsa-mir-93 hsa-mir-505 hsa-mir-3151 hsa-mir-1909 hsa-mir-3130-1 hsa-let-7i hsa-mir-550a-3 hsa-mir-874 hsa-mir-2355 hsa-mir-33b hsa-mir-105-2 hsa-mir-302b hsa-mir-346 hsa-mir-324 hsa-mir-548a-3 hsa-mir-378h hsa-mir-450b hsa-mir-1228 hsa-mir-133a-2 hsa-mir-10a hsa-mir-517c hsa-mir-141 hsa-mir-376a-1
hsa-mir-135a-1 hsa-mir-452 hsa-mir-376a-2 hsa-mir-515-2 hsa-mir-655 hsa-mir-567 hsa-mir-329-2 hsa-mir-22 hsa-mir-301b hsa-mir-659 hsa-mir-26a-1 hsa-mir-1302-6 hsa-mir-519a-1 hsa-mir-124-1 hsa-mir-512-2 hsa-mir-24-1 hsa-mir-218-2 hsa-mir-339 hsa-mir-99b hsa-mir-361 hsa-mir-106a hsa-let-7c hsa-mir-570 hsa-mir-365a hsa-mir-708
hsa-mir-126 hsa-mir-514a-1 hsa-mir-182 hsa-mir-603 hsa-mir-200c hsa-mir-1471 hsa-mir-1302-2 hsa-mir-181b-2 hsa-mir-1302-8 hsa-mir-134 hsa-mir-34c hsa-mir-200b hsa-mir-106b hsa-mir-9-2 hsa-mir-490 hsa-mir-1302-5 hsa-mir-1234 hsa-mir-328 hsa-mir-1287 hsa-mir-30c-2 hsa-mir-369 hsa-mir-147a hsa-mir-518c hsa-mir-145 hsa-mir-522
hsa-mir-517a hsa-mir-602 hsa-mir-329-1 hsa-mir-103b-1 hsa-mir-296 hsa-mir-508 hsa-mir-299 hsa-mir-15b hsa-mir-652 hsa-mir-520h hsa-mir-194-1 hsa-mir-513b hsa-mir-502 hsa-mir-873 hsa-mir-302d hsa-mir-19a hsa-mir-151b hsa-mir-495 hsa-mir-449a hsa-mir-497 hsa-mir-450a-2 hsa-mir-450a-1 hsa-mir-520b hsa-mir-1229 hsa-mir-103b-2
hsa-mir-767 hsa-mir-103a-1 hsa-mir-1302-7 hsa-mir-378d-1 hsa-mir-140 hsa-mir-92a-2 hsa-mir-125b-2 hsa-mir-142 hsa-mir-301a hsa-mir-629 hsa-mir-128-1 hsa-mir-524 hsa-mir-378c hsa-mir-153-1 hsa-mir-503 hsa-mir-432 hsa-mir-143 hsa-mir-200a hsa-mir-148a hsa-mir-135a-2 hsa-mir-548d-2 hsa-mir-431 hsa-mir-365b hsa-mir-519a-2 hsa-mir-433
hsa-mir-105-1 hsa-mir-3179-1 hsa-mir-33a hsa-mir-320c-2 hsa-mir-29a hsa-mir-211 hsa-mir-487a hsa-mir-663a hsa-mir-208b hsa-mir-190a hsa-mir-660 hsa-mir-758 hsa-mir-942 hsa-mir-599 hsa-mir-29c hsa-mir-21 hsa-mir-181b-1 hsa-mir-96 hsa-mir-337 hsa-mir-552 hsa-mir-26b hsa-mir-320b-1 hsa-mir-302f hsa-mir-197 hsa-mir-375
hsa-mir-1273c hsa-mir-642a hsa-mir-614 hsa-mir-1302-4 hsa-mir-1301 hsa-mir-1285-2 hsa-mir-548a-1 hsa-mir-513c hsa-mir-3130-2 hsa-mir-941-3 hsa-mir-218-1 hsa-mir-514a-2 hsa-mir-132 hsa-mir-323a hsa-mir-185 hsa-mir-1227 hsa-mir-139 hsa-mir-516b-2 hsa-mir-330 hsa-mir-532 hsa-mir-941-1 hsa-mir-491 hsa-mir-154 hsa-mir-518a-1 hsa-mir-561
hsa-mir-130b hsa-mir-138-2 hsa-mir-4306 hsa-mir-544b hsa-mir-525 hsa-mir-526b hsa-mir-92a-1 hsa-mir-550b-2 hsa-mir-7-2 hsa-mir-500a hsa-mir-1302-3 hsa-mir-26a-2 hsa-mir-193b hsa-mir-499b hsa-mir-542 hsa-mir-455 hsa-mir-3186 hsa-mir-454 hsa-mir-616
